Sucrase-Isomaltase Deficiency
Mus musculus, PathWhiz, Enrichment Map gene sets

Identifier: PW121877
Note: members projected from human orthologs

Genes (4):
- Gpi1 (glucose-6-phosphate isomerase 1)
- Gusb (glucuronidase, beta)
- Hk1 (hexokinase 1)
- Ugt8a (UDP galactosyltransferase 8A)
